Organism: Homo sapiens
Source: Human Phenotype Ontology gene annotations

Genes with this phenotype in their diseases (1):
- SYNGAP1 (synaptic Ras GTPase activating protein 1): SYNGAP1-related developmental and epileptic encephalopathy (ORPHA:544254, frequent)

Phenotype: Eating-induced seizure
A seizure precipitated by aspects of anticipating food, eating itself, or the post-prandial period.
Identifier: HP:0020208
Parent terms: is a Reflex seizure
